GO term: exocytosis
Species: Nakaseomyces glabratus CBS 138
Database: Gene Ontology annotations
Description: A process of secretion by a cell that results in the release of intracellular molecules (e.g. hormones, matrix proteins) contained within a membrane-bounded vesicle. Exocytosis can occur either by full fusion, when the vesicle collapses into the plasma membrane, or by a kiss-and-run mechanism that involves the formation of a transient contact, a pore, between a granule (for example of chromaffin cells) and the plasma membrane. The latter process most of the time leads to only partial secretion of the granule content. Exocytosis begins with steps that prepare vesicles for fusion with the membrane (tethering and docking) and ends when molecules are secreted from the cell.
Identifier: GO:0006887
Synonyms: vesicle exocytosis
Parent terms: is a vesicle-mediated transport; is a secretion by cell
Aspect: biological process
Evidence codes: IEA electronic annotation

Genes annotated directly (3):
- CAGL0G03509g: acts upstream of or within, IEA
- CAGL0I08833g: acts upstream of or within, IEA
- CAGL0J03168g: acts upstream of or within, IEA
